Organism: Mus musculus
Source: Gene Ontology annotations
Aspect: biological process
Evidence codes: IBA biological aspect of ancestor

Genes annotated directly (1):
- Acmsd (amino carboxymuconate semialdehyde decarboxylase): involved in, IBA

Further genes annotated to more specific terms (44):
- a (nonagouti)
- Abcc2 (ATP-binding cassette, sub-family C member 2)
- Abcg2 (ATP binding cassette subfamily G member 2 (Junior blood group))
- Akr1a1 (aldo-keto reductase family 1, member A1)
- Akr1b1 (aldo-keto reductase family 1 member B)
- Akr1c13 (aldo-keto reductase family 1, member C13)
- Akr1c18 (aldo-keto reductase family 1, member C18)
- Akr1c19 (aldo-keto reductase family 1, member C19)
- Akr1c21 (aldo-keto reductase family 1, member C21)
- Akr1c6 (aldo-keto reductase family 1, member C6)
- Akr7a5 (aldo-keto reductase family 7, member A5)
- Arl1 (ADP-ribosylation factor-like 1)
- As3mt (arsenite methyltransferase)
- Bcl2 (B cell leukemia/lymphoma 2)
- Bdh2 (3-hydroxybutyrate dehydrogenase, type 2)
- Cbr4 (carbonyl reductase 4)
- Cited1 (Cbp/p300-interacting transactivator with Glu/Asp-rich carboxy-terminal domain 1)
- Cyp1a1 (cytochrome P450, family 1, subfamily a, polypeptide 1)
- Cyp1a2 (cytochrome P450, family 1, subfamily a, polypeptide 2)
- Cyp1b1 (cytochrome P450, family 1, subfamily b, polypeptide 1)
- Cyp2a12 (cytochrome P450, family 2, subfamily a, polypeptide 12)
- Cyp2a4 (cytochrome P450, family 2, subfamily a, polypeptide 4)
- Cyp2a5 (cytochrome P450, family 2, subfamily a, polypeptide 5)
- Cyp2w1 (cytochrome P450, family 2, subfamily w, polypeptide 1)
- Dct (dopachrome tautomerase)
- Fmo1 (flavin containing monooxygenase 1)
- Fmo2 (flavin containing monooxygenase 2)
- Gsta3 (glutathione S-transferase, alpha 3)
- Hemk2 (HemK methyltransferase 2, ETF1 glutamine and histone H4 lysine)
- Mc1r (melanocortin 1 receptor)
- Myo5a (myosin VA)
- Nfe2l2 (nuclear factor, erythroid derived 2, like 2)
- Oca2 (oculocutaneous albinism II)
- Pam (peptidylglycine alpha-amidating monooxygenase)
- Pmel (premelanosome protein)
- Pon3 (paraoxonase 3)
- Prkce (protein kinase C, epsilon)
- Slc45a2 (solute carrier family 45, member 2)
- Trpc1 (transient receptor potential cation channel, subfamily C, member 1)
- Tyr (tyrosinase)
- Tyrp1 (tyrosinase-related protein 1)
- Ugt1a7c (UDP glucuronosyltransferase 1 family, polypeptide A7C)
- Ugt1a8 (UDP glucuronosyltransferase 1 family, polypeptide A8)
- Vhl (von Hippel-Lindau tumor suppressor)

GO term: secondary metabolic process
The chemical reactions and pathways resulting in many of the chemical changes of compounds that are not necessarily required for growth and maintenance of cells, and are often unique to a taxon. In multicellular organisms secondary metabolism is generally carried out in specific cell types, and may be useful for the organism as a whole. In unicellular organisms, secondary metabolism is often used for the production of antibiotics or for the utilization and acquisition of unusual nutrients.
Identifier: GO:0019748
Synonyms: secondary metabolism; secondary metabolite metabolic process; secondary metabolite metabolism
Parent terms: is a metabolic process
Child terms with annotated genes: melanin metabolic process (13); siderophore metabolic process (1); toxin metabolic process (15); phenylpropanoid metabolic process (7); polyketide metabolic process (8); penicillin metabolic process (1); secondary metabolite biosynthetic process (13)
